pontocerebellar hypoplasia type 13
Xenopus tropicalis, Alliance of Genome Resources disease annotations

A pontocerebellar hypoplasia characterized by global developmental delay, impaired intellectual development with absent speech, microcephaly, and progressive atrophy of the cerebellar vermis and brainstem that has material basis in homozygous or compound heterozygous mutation in the VPS51 gene on chromosome 11q13.1.

Identifier: DOID:0112332
Synonyms: PCH13; VPS51-related condition
Parent terms: is a autosomal recessive disease; is a pontocerebellar hypoplasia
Evidence codes: IEA electronic annotation

Associated genes (1):
- vps51 (VPS51 GARP complex subunit): implicated via orthology, IEA based on VPS51 (Hsa)
